Organism: Homo sapiens
Source: Enrichr library Rare Diseases AutoRIF Gene Lists
Set type: genes associated with a disease
Resource: https://amp.pharm.mssm.edu/geneshot/

Genes (37):
- ABR (ABR activator of RhoGEF and GTPase)
- AGA (aspartylglucosaminidase)
- ASL (argininosuccinate lyase)
- BAD (BCL2 associated agonist of cell death)
- BCR (BCR activator of RhoGEF and GTPase)
- CAD (carbamoyl-phosphate synthetase 2, aspartate transcarbamylase, and dihydroorotase)
- CCL11 (C-C motif chemokine ligand 11)
- CD4 (CD4 molecule)
- CD69 (CD69 molecule)
- CIC (capicua transcriptional repressor)
- COMT (catechol-O-methyltransferase)
- CORT (cortistatin)
- CXCL10 (C-X-C motif chemokine ligand 10)
- CXCL9 (C-X-C motif chemokine ligand 9)
- CXCR5 (C-X-C motif chemokine receptor 5)
- DR1 (down-regulator of transcription 1)
- ECD (ecdysoneless cell cycle regulator)
- EGF (epidermal growth factor)
- HCRT (hypocretin neuropeptide precursor)
- HLA-DQB1 (major histocompatibility complex, class II, DQ beta 1)
- HP (haptoglobin)
- ICOS (inducible T cell costimulator)
- IL2 (interleukin 2)
- LMOD3 (leiomodin 3)
- MAL (mal, T cell differentiation protein (MAL blood group))
- MALL (mal, T cell differentiation protein like)
- MARS1 (methionyl-tRNA synthetase 1)
- PAH (phenylalanine hydroxylase)
- POLE (DNA polymerase epsilon, catalytic subunit)
- POMC (proopiomelanocortin)
- PRKN (parkin RBR E3 ubiquitin protein ligase)
- PRL (prolactin)
- TNF (tumor necrosis factor)
- TRH (thyrotropin releasing hormone)
- TRIO (trio Rho guanine nucleotide exchange factor)
- TST (thiosulfate sulfurtransferase)
- UBC (ubiquitin C)

Gene set: Kleine Levin syndrome
